hereditary
Homo sapiens, Harmonizome dataset GeneRIF Biological Term Annotations

Set type: biological term
Association: gene-biological term associations from literature-supported statements describing functions of genes
Measurement: association by literature curation

Genes (441):
CYB5R3 ERLIN2 DYNC1H1 KRAS ALAS1 CYGB ENPP1 DLG1 SPINK1 PRDX2 REEP1 PRSS1 FMR1 HLA-A SPTLC2 BDKRB2 TDP1 NKX2-1 TP53 PCSK7 GPI PLCD1 AP5B1 GNAQ NDUFS1
PROC F8 PNPLA3 SERPINC1 SDHAF2 RASA1 CPB2 COL1A1 C19orf12 DEAF1 DRD2 AR TIMP2 JAK2 MIR210 GSTM1 MSH6 CXCL8 APP ITGA2 TGFB1 VLDLR LYZ DSC3 GFAP
ATXN2 GLRA1 KLF1 LONP1 SPAST FA2H MT-ATP6 TNXB LRP6 VPS37A CSF2RB APOA1 LITAF NOP56 KCNQ1 CPOX HJV SPTA1 LIPH GLRB CYP7B1 EPS8L3 TGFBR2 CTNNB1 GNE
ATL1 GNAS VHL SRD5A2 DNMT1 GATA4 F11 EPB42 KIF1C PROS1 POU6F2 FAH MIF MPZL3 TTC7A HINT1 HFE SARM1 SLC46A1 TNFRSF11A PNPT1 FCN3 FGFR3 TWIST1 MPL
HSPB8 RPL21 RET RTN2 CA9 KLF6 SLC40A1 CRYAA RTKN ALS2 SCN9A NEFH SMAD6 CKB BARD1 PAX6 PI4K2A GRB10 ETS1 REEP2 SLC12A6 MEN1 KIF1A TGFBI GJA3
VDR PHEX TTR RUNX1 PMP22 TG CSF1R NT5C3A MYH2 MT-ND4 VEGFA FHIT MASP2 BMPR2 MET HBG1 SEPTIN11 ENO2 GRN MPZ ELAC2 SLC4A11 ATP8B1 BRCA2 MTHFR
PON1 KRT86 TNFRSF11B C4A TECTA MSR1 GJB6 RETREG1 CRP CRYBB2 UMPS ZFYVE27 NBN MAPT BDKRB1 CEACAM1 FSCN2 GDF2 TTPA FHL2 TUBB4A TFG F2 CFH SPTAN1
MUC1 RASSF1 SPG11 RPS20 NR4A2 PRSS2 BRCA1 GJA5 FANCB GRM1 ATXN1 TRPM6 SPHK1 SLC34A3 RHAG SEPTIN4 C9orf72 RPGR KIT TLR4 EXTL3 CASP1 TRPV4 CTSB EPHX1
CDKN2A SERPING1 MMP1 ALDOB GPC1 APOE DSPP KCNQ4 NGF DDHD2 CYBB TMPRSS6 SELE GJB2 EXO1 LRP5 TNFRSF1A EXT1 IL1B DFNA18 ADRA2B B2M ZFYVE26 SLC2A1 FGA
APC ASPM MIR184 PRF1 KNG1 TWIST2 ROR2 PIEZO1 NPPB TERT CDKN1B SAX1 MT-TT MT-ND5 TFR2 CRYBB1 LRRK2 FIG4 FGF23 SEPTIN9 PTEN CST3 KIF5A NFE2 KLKB1
FTL SLCO1B1 SAMD9 RNASEL IL6 CACNA2D2 AARS1 CYP2U1 ERBB2 HSPE1 HTRA1 AURKA BMPR1A COCH BRIP1 NDUFA1 EPAS1 CHGA SPART WASHC5 NKX3-1 SNURF IBA57 MVK PALB2
CYB561 MLH1 ADAMTS13 EYA4 HBG2 F12 GSDME E2F4 TTN HR DCN CD93 ACO1 F5 PHOX2B GDF15 NRAS MYH11 BSCL2 CTRC CHEK2 IGF1 TARBP2 MDM2 OPA3
MFN2 CRYGD NOS3 TMPRSS3 INF2 TPST2 SLC26A4 PROM1 VCP COL4A5 ELANE TYMS TNF HAX1 BRAF NLRP3 IGF2 GSTP1 OVOL2 WIF1 ERCC4 PALLD CD44 PRKAR1A MPO
GARS1 SAFB2 HAMP PSEN2 LCT LOX G6PD GJB3 OPA1 GJA8 RAD50 IGHG2 TREX1 COL4A1 FXN CCL2 MSH2 KCNH2 SPTLC1 NCAM1 SPOP MUTYH IYD SMAD7 EXT2
F7 SOS1 SPTB SDHA SDHD HSPB1 FH FAM111B OTSC4 FZD6 MT-ND1 ENG BDP1 HOXA10 AGTR1 UGT1A1 SLC19A1 LPAR6 SERPINE1 HOXB13 ATM MMP9 C3 CAV1 TPP1
HSPD1 ESR1 COMT TFAP2B SLIT2 GYPA NDUFB11 CRTC2 PLP1 PLG MT-ND6 PARP1 ACE TSHR CDH1 GBA1 AKR1B10 L1CAM CYP19A1 SNCA CYP2D6 UBE2D1 RAD51C SLC4A1 TOPBP1
PRKN NTRK1 GJB1 NIPA1 SPG7 SAFB FANCD2 SST FLT4 BAP1 WNK1 MAX ACVRL1 RB1 KLK1 NCF1 H19 APCDD1 THPO SPG19 EPHB2 FOXC2 PIK3CA EDNRB MEFV
GBA2 GSN CACNA1A ANK1 MYO7A SMAD4 TEK MYOZ2 BAX XDH ABCB11 SMARCA4 MLH3 PMS2 CD47 HBB
